duodenum cancer
Saccharomyces cerevisiae S288C, Alliance of Genome Resources disease annotations

A small intestine cancer that is located in the beginning section of the small intestine.

Identifier: DOID:10021
Synonyms: cancer of duodenum; duodenal cancer
Parent terms: is a small intestine cancer; is a Duodenal Neoplasms
Evidence codes: IMP mutant phenotype; ISS sequence or structural similarity

Associated genes (1):
- POL2 (DNA polymerase epsilon catalytic subunit): implicated, IMP PMID:29352080; ISS based on POLE (Hsa) PMID:29352080
